Organism: Mus musculus
Source: miEAA, miRWalk GO mature

microRNAs (31):
mmu-let-7b-5p mmu-let-7e mmu-let-7e-5p mmu-miR-106b-5p mmu-miR-122-5p mmu-miR-136-5p mmu-miR-142a-3p mmu-miR-149-5p mmu-miR-150-5p mmu-miR-155-5p mmu-miR-15a-5p mmu-miR-17-5p mmu-miR-19b-3p mmu-miR-20a-5p mmu-miR-219a-5p mmu-miR-21a-5p mmu-miR-223-3p mmu-miR-25-3p mmu-miR-297a-5p mmu-miR-301b-3p mmu-miR-30e-5p mmu-miR-31-5p mmu-miR-324-3p mmu-miR-340-5p mmu-miR-362-5p
mmu-miR-425-5p mmu-miR-503-5p mmu-miR-541-5p mmu-miR-758-3p mmu-miR-7b-5p mmu-miR-9-5p

microRNA set: GO0070374 positive regulation of erk1 and erk2 cascade
